Magnesium Ion Transport (GO:0015693)
Homo sapiens, Enrichr library GO Biological Process 2026

Set type: genes annotated to a Gene Ontology biological process
Resource: http://www.geneontology.org/

Genes (14):
MAGT1, NIPAL2, TRPM6, CNNM4, MMGT1, NIPA2, NIPAL4, TUSC3, SLC41A2, SLC41A1, TRPM7, NIPAL3, NIPA1, NIPAL1
